VITAMIN E
Homo sapiens, DGIdb

Targets (16):
- GNRH1 (gonadotropin releasing hormone 1): NCI
- GSR (glutathione-disulfide reductase): NCI
- ERBB2 (erb-b2 receptor tyrosine kinase 2): NCI
- ATF4 (activating transcription factor 4): NCI
- MMP1 (matrix metallopeptidase 1): NCI
- KLK3 (kallikrein related peptidase 3): NCI
- GSTP1 (glutathione S-transferase pi 1): NCI
- TGFB1 (transforming growth factor beta 1): NCI
- PLTP (phospholipid transfer protein): NCI
- PTH (parathyroid hormone): NCI
- APOE (apolipoprotein E): NCI
- HRAS (HRas proto-oncogene, GTPase): NCI
- RALA (RAS like proto-oncogene A): NCI
- COL18A1 (collagen type XVIII alpha 1 chain): NCI
- ABCB1 (ATP binding cassette subfamily B member 1): NCI, PharmGKB
- TH (tyrosine hydroxylase): NCI
